posterior gonadal sheath cell
Caenorhabditis elegans, WormBase anatomy annotations

sheath cell of the posterior gonad arm.

Identifier: WBbt:0006872
Parent terms: is a gonadal sheath cell; part of posterior gonad arm
Child terms with annotated genes: gon_herm_dish_P (1); gon herm prsh P (1)

Genes expressed here (1):
- glb-12 (GLOBIN domain-containing protein): WBPaper00048924

Genes expressed here: enriched, WBPaper00061651 (152):
aass-1, act-3, act-4, aldo-2, anc-1, ant-1.1, aqp-7, asb-2, asg-2, atp-1, atp-2, atp-6, B0001.2, B0513.4, B0545.4, bcat-1, best-20, C08A9.11, C15H9.9, C17G1.2, C27A7.5, C35B1.5, C39D10.7, C44C1.1, C47D12.5,
cal-5, chdp-1, cht-3, cle-1, cox-5A, cox-5B, cox-6B, ctc-3, ctg-1, cth-2, ctsa-1.1, cutl-26, cyn-5, CYTB, ddo-3, dhs-21, eef-1A.1, eef-1B.1, eef-1G, efhd-1, emb-9, ent-2, F14H12.6, F14H12.7, F14H12.8,
F16C3.2, F23H11.5, F29B9.11, F36A2.7, F44A2.5, F46H5.3, F46H5.7, F49E2.2, far-2, fasn-1, fmo-4, frm-1, gale-1, got-2.2, hprt-1, hrg-11.4, iff-2, inx-8, inx-9, K07A1.13, lbp-5, lbp-6, lea-1, lec-5, let-2,
lev-11, MTCE.7, mxt-1, ND4, ND6, ndfl-4, ndk-1, nmy-2, ost-1, perm-2, perm-4, perm-5, plag-15, pod-2, pqn-22, pqn-48, pugs-6, R04F11.2, R05D3.9, R11H6.4, rme-1, rnh-1.3, rpl-10a, rpl-11.2, rpl-13,
rpl-14, rpl-17, rpl-18, rpl-23, rpl-27A, rpl-35, rpl-36, rpl-36A, rpl-38, rpl-41.2, rpl-6, rplp-2.1, rps-11, rps-12, rps-14, rps-15, rps-18, rps-19, rps-23, rps-25, rps-26, rps-28, rps-5, rps-7, rps-8,
rps-9, sams-4, sdz-27, sec-61.A, sec-61.B, sec-61.G, skpo-1, spp-10, sri-40, T01D1.4, T04G9.7, T27D12.6, tbh-1, try-14, ttr-51, unc-132, unc-27, W01A11.1, W04A4.2, W09C3.7, Y32F6A.5, Y32F6A.6, Y38E10A.14, Y69H2.3, Y82E9BR.3,
ZK632.10, ZK930.2

Further genes annotated to more specific terms (1):
lin-12
